GO term: mannokinase activity
Species: Schizosaccharomyces pombe
Database: Gene Ontology annotations
Description: Catalysis of the reaction: ATP + D-mannose = ADP + D-mannose 6-phosphate.
Identifier: GO:0019158
Parent terms: is a hexokinase activity
Aspect: molecular function
Evidence codes: EXP inferred from experiment; IBA biological aspect of ancestor; IDA direct assay; IEA electronic annotation

Genes annotated directly (2):
- hxk1 (hexokinase 1): enables, IDA PMID:8549830; IDA PMID:9790975; IBA; IEA
- hxk2 (hexokinase 2): enables, IDA PMID:8549830; EXP PMID:9790975; IEA
